Organism: Rattus norvegicus
Source: Reactome, Enrichment Map gene sets
Note: members projected from human orthologs

Genes (141):
- Ager (advanced glycosylation end product-specific receptor)
- Apob (apolipoprotein B)
- App (amyloid beta precursor protein)
- Atf1 (activating transcription factor 1)
- Atf2 (activating transcription factor 2)
- Birc2 (baculoviral IAP repeat-containing 2)
- Birc3 (baculoviral IAP repeat-containing 3)
- Bpi (bactericidal/permeability-increasing protein)
- Casp8 (caspase 8)
- Cd14 (CD14 molecule)
- Cd180 (CD180 molecule)
- Cd36 (CD36 molecule)
- Chuk (component of inhibitor of nuclear factor kappa B kinase complex)
- Cnpy3 (canopy FGF signaling regulator 3)
- Cts7l2 (cathepsin 7 like 2)
- Ctsb (cathepsin B)
- Ctsk (cathepsin K)
- Ctsl (cathepsin L)
- Ctss (cathepsin S)
- Dnm1 (dynamin 1)
- Dnm2 (dynamin 2)
- Dnm3 (dynamin 3)
- Dusp3 (dual specificity phosphatase 3)
- Dusp4 (dual specificity phosphatase 4)
- Dusp6 (dual specificity phosphatase 6)
- Dusp7 (dual specificity phosphatase 7)
- Ecsit (ECSIT signaling integrator)
- Eea1 (early endosome antigen 1)
- Fadd (Fas associated via death domain)
- Fga (fibrinogen alpha chain)
- Fgb (fibrinogen beta chain)
- Fgg (fibrinogen gamma chain)
- Fos (Fos proto-oncogene, AP-1 transcription factor subunit)
- Gsdmd (gasdermin D)
- Gsdme (gasdermin E)
- Hmgb1 (high mobility group box 1)
- Hmgb1l1 (high mobility group box 1 like 1)
- Hmgb1l2 (high mobility group box 1 like 2)
- Hsp90b1 (heat shock protein 90 beta family member 1)
- Ikbkb (inhibitor of nuclear factor kappa B kinase subunit beta)
- Ikbke (inhibitor of nuclear factor kappa B kinase subunit epsilon)
- Ikbkg (inhibitor of nuclear factor kappa B kinase regulatory subunit gamma)
- Irak1 (interleukin-1 receptor-associated kinase 1)
- Irak2 (interleukin-1 receptor-associated kinase 2)
- Irf3 (interferon regulatory factor 3)
- Irf5 (interferon regulatory factor 5)
- Irf7 (interferon regulatory factor 7)
- Jun (Jun proto-oncogene, AP-1 transcription factor subunit)
- Lbp (lipopolysaccharide binding protein)
- Lgmn (legumain)
- LOC134483981 (high mobility group protein B1-like)
- Lrrc14 (leucine rich repeat containing 14)
- Ly86 (lymphocyte antigen 86)
- Ly96 (lymphocyte antigen 96)
- Map2k3 (mitogen activated protein kinase kinase 3)
- Map2k4 (mitogen activated protein kinase kinase 4)
- Map2k6 (mitogen-activated protein kinase kinase 6)
- Map2k7 (mitogen activated protein kinase kinase 7)
- Map3k1 (mitogen-activated protein kinase kinase kinase 1)
- Map3k7 (mitogen activated protein kinase kinase kinase 7)
- Mapk1 (mitogen activated protein kinase 1)
- Mapk10 (mitogen activated protein kinase 10)
- Mapk11 (mitogen-activated protein kinase 11)
- Mapk14 (mitogen activated protein kinase 14)
- Mapk3 (mitogen activated protein kinase 3)
- Mapk7 (mitogen-activated protein kinase 7)
- Mapk8 (mitogen-activated protein kinase 8)
- Mapk9 (mitogen-activated protein kinase 9)
- Mapkapk2 (MAPK activated protein kinase 2)
- Mapkapk3 (MAPK activated protein kinase 3)
- N4bp1 (Nedd4 binding protein 1)
- Nfkb2 (nuclear factor kappa B subunit 2)
- Nfkbia (NFKB inhibitor alpha)
- Nfkbib (NFKB inhibitor beta)
- Nkiras1 (NFKB inhibitor interacting Ras-like 1)
- Nkiras2 (NFKB inhibitor interacting Ras-like 2)
- Nlrc5 (NLR family, CARD domain containing 5)
- Nlrx1 (NLR family member X1)
- Nod1 (nucleotide-binding oligomerization domain containing 1)
- Nod2 (nucleotide-binding oligomerization domain containing 2)
- Optn (optineurin)
- Peli1 (pellino E3 ubiquitin protein ligase 1)
- Peli2 (pellino E3 ubiquitin protein ligase family member 2)
- Peli3 (pellino E3 ubiquitin protein ligase family member 3)
- Pik3c3 (phosphatidylinositol 3-kinase, catalytic subunit type 3)
- Pik3r4 (phosphoinositide-3-kinase, regulatory subunit 4)
- Plcg2 (phospholipase C, gamma 2)
- Ppp2ca (protein phosphatase 2 catalytic subunit alpha)
- Ppp2cb (protein phosphatase 2 catalytic subunit beta)
- Ppp2r1a (protein phosphatase 2 scaffold subunit A alpha)
- Ppp2r1b (protein phosphatase 2 scaffold subunit A beta)
- Ppp2r5d (protein phosphatase 2, regulatory subunit B', delta)
- Ptpn11 (protein tyrosine phosphatase, non-receptor type 11)
- Ptpn4 (protein tyrosine phosphatase, non-receptor type 4)
- Rbsn (rabenosyn, RAB effector)
- Rela (RELA proto-oncogene, NF-kB subunit)
- Ripk1 (receptor interacting serine/threonine kinase 1)
- Ripk2 (receptor-interacting serine-threonine kinase 2)
- Ripk3 (receptor-interacting serine-threonine kinase 3)
- Rps27a (ribosomal protein S27a)
- Rps6ka1 (ribosomal protein S6 kinase A1)
- Rps6ka2 (ribosomal protein S6 kinase A2)
- Rps6ka3 (ribosomal protein S6 kinase A3)
- Rps6ka5 (ribosomal protein S6 kinase A5)
- S100a1 (S100 calcium binding protein A1)
- S100a8 (S100 calcium binding protein A8)
- S100a9 (S100 calcium binding protein A9)
- S100b (S100 calcium binding protein B)
- Sarm1 (sterile alpha and TIR motif containing 1)
- Slc15a4 (solute carrier family 15 member 4)
- Tab1 (TGF-beta activated kinase 1/MAP3K7 binding protein 1)
- Tab2 (TGF-beta activated kinase 1/MAP3K7 binding protein 2)
- Tab3 (TGF-beta activated kinase 1 (MAP3K7) binding protein 3)
- Tank (TRAF family member-associated NFKB activator)
- Tasl (TLR adaptor interacting with endolysosomal SLC15A4)
- Tbk1 (TANK-binding kinase 1)
- Ticam1 (TIR domain containing adaptor molecule 1)
- Ticam2 (TIR domain containing adaptor molecule 2)
- Tirap (TIR domain containing adaptor protein)
- Tlr1 (toll-like receptor 1)
- Tlr10 (toll like receptor 10)
- Tlr2 (toll-like receptor 2)
- Tlr4 (toll-like receptor 4)
- Tlr6 (toll-like receptor 6)
- Tlr7 (toll-like receptor 7)
- Tlr8 (toll-like receptor 8)
- Tlr9 (toll-like receptor 9)
- Traf2 (Tnf receptor-associated factor 2)
- Traf3 (Tnf receptor-associated factor 3)
- Traf6 (TNF receptor associated factor 6)
- Ubb (ubiquitin B)
- Ubbl1 (ubiquitin B like 1)
- Ubc (ubiquitin C)
- Ube2d1 (ubiquitin-conjugating enzyme E2D 1)
- Ube2d2 (ubiquitin-conjugating enzyme E2D 2)
- Ube2d3 (ubiquitin-conjugating enzyme E2D 3)
- Ube2v1l1 (ubiquitin conjugating enzyme E2 V1 like 1)
- Unc93b1 (unc-93B1 regulator of TLR signaling)
- Usp14 (ubiquitin specific peptidase 14)
- Usp18 (ubiquitin specific peptidase 18)
- Vrk3 (VRK serine/threonine kinase 3)

Pathway: Toll-like Receptor Cascades
Identifier: R-RNO-168898.1
